Gene list: PMC2390552__F11
Species: Homo sapiens
Database: Harmonizome dataset PFOCR Pathway Figure Associations 2023
Description: ERK1 and ERK2 knockdown differently affect signals involved in patterning of the early embryo (Pathway Figure Optical Character Recognition, )
Study: PMC2390552
Link: https://pfocr.wikipathways.org/figures/PMC2390552__F11.html
Set type: pathway

Genes (14):
- BMP4 (bone morphogenetic protein 4)
- FGF3 (fibroblast growth factor 3)
- FGF8 (fibroblast growth factor 8)
- FST (follistatin)
- GATA5 (GATA binding protein 5)
- GSC (goosecoid homeobox)
- NODAL (nodal growth differentiation factor)
- NOG (noggin)
- SMURF1 (SMAD specific E3 ubiquitin protein ligase 1)
- SPRY2 (sprouty RTK signaling antagonist 2)
- SPRY4 (sprouty RTK signaling antagonist 4)
- TBX6 (T-box transcription factor 6)
- WNT11 (Wnt family member 11)
- WWP1 (WW domain containing E3 ubiquitin protein ligase 1)
